Set: Cowpox
Species: Homo sapiens
Database: Harmonizome dataset DisGeNET Gene-Disease Associations
Description: A viral infectious disease that results_in infection in rodents, cows, and humans, located_in skin, has_material_basis_in Cowpox virus, which is transmitted_by contact with an infected animal. The infection results_in_formation_of vesicopustular lesions on the hands or face. (Human Disease Ontology, DOID_8956)
Link: https://www.disgenet.org/browser/0/1/0/C0010232
Set type: disease
Association: gene-disease associations curated from genetic association studies
Measurement: genetic association by data aggregation from genome-wide association and other genetic association studies

Genes (19):
- CASP1 (caspase 1)
- CD80 (CD80 molecule)
- CD86 (CD86 molecule)
- CDS1 (CDP-diacylglycerol synthase 1)
- CXCL1 (C-X-C motif chemokine ligand 1)
- CXCL8 (C-X-C motif chemokine ligand 8)
- FLNB (filamin B)
- IL18 (interleukin 18)
- IL1B (interleukin 1 beta)
- MTUS1 (microtubule associated scaffold protein 1)
- NXF1 (nuclear RNA export factor 1)
- SAMD9 (sterile alpha motif domain containing 9)
- SAMD9L (sterile alpha motif domain containing 9 like)
- SEC14L2 (SEC14 like lipid binding 2)
- STING1 (stimulator of interferon response cGAMP interactor 1)
- TAP1 (transporter 1, ATP binding cassette subfamily B member)
- TNF (tumor necrosis factor)
- USO1 (USO1 vesicle transport factor)
- XIAP (X-linked inhibitor of apoptosis)
